Organism: Caenorhabditis elegans
Source: WormBase phenotype annotations

Genes whose perturbation gives this phenotype (2):
- oga-1 (protein O-GlcNAcase): (allele) WBPaper00036090
- ogt-1 (UDP-N-acetylglucosamine--peptide N-acetylglucosaminyltransferase;protein O-GlcNAc transferase): (allele) WBPaper00036090

Phenotype: chromatin modification variant
Animals exhibit variations in the nature and/or extent of chromatin modification, including but not limited to acetylation and/or methylation of histones, compared to controls.
Identifier: WBPhenotype:0002420
Parent terms: is a protein modification variant
